bladder wall
Mus musculus, Alliance of Genome Resources curated wild-type expression

Identifier: EMAPA:35175
Parent terms: part of bladder
Child terms with annotated genes: urinary bladder muscle (2)
Aspect: anatomical structure

Genes expressed here (47):
- BC002059 (cDNA sequence BC002059): (TS23, RNA in situ) PMID:21267068
- Psd (pleckstrin and Sec7 domain containing): (TS23, RNA in situ) PMID:21267068
- Lsp1 (lymphocyte specific 1): (TS23, RNA in situ) PMID:21267068
- Osr1 (odd-skipped related transcription factor 1): (TS23, RNA in situ) PMID:21267068
- Hoxd13 (homeobox D13): (TS24, RNA in situ) PMID:1685889; (TS23, RNA in situ) PMID:7490883
- Npr1 (natriuretic peptide receptor 1): (TS23, RNA in situ) PMID:21267068
- Ribc2 (RIB43A domain with coiled-coils 2): (TS23, RNA in situ) PMID:21267068
- Ltbr (lymphotoxin B receptor): (TS23, RNA in situ) PMID:21267068
- Filip1 (filamin A interacting protein 1): (TS23, RNA in situ) PMID:21267068
- Mbnl1 (muscleblind like splicing regulator 1): (TS24, RNA in situ) PMID:12915312
- Mmp9 (matrix metallopeptidase 9): (TS23, RNA in situ) PMID:21267068
- Bmpr2 (bone morphogenetic protein receptor type 2): (TS24, RNA in situ) PMID:9303341
- Eva1b (eva-1 homolog B): (TS23, RNA in situ) PMID:21267068
- Stom (stomatin): (TS23, RNA in situ) PMID:21267068
- Irag1 (inositol 1,4,5-triphosphate receptor associated 1): (TS23, RNA in situ) PMID:21267068
- Fermt2 (fermitin family member 2): (TS23, RNA in situ) PMID:21267068
- Mmp23 (matrix metallopeptidase 23): (TS23, RNA in situ) PMID:21267068
- Popdc2 (popeye domain containing 2): (TS23, RNA in situ) PMID:21267068
- Smtn (smoothelin): (TS23, RNA in situ) PMID:21267068
- Lmod1 (leiomodin 1 (smooth muscle)): (TS23, RNA in situ) PMID:21267068
- H2-T22 (histocompatibility 2, T region locus 22): (TS23, RNA in situ) PMID:21267068
- Ckb (creatine kinase, brain): (TS23, RNA in situ) PMID:21267068
- Cd34 (CD34 antigen): (TS24, immunohistochemistry) PMID:26540309
- Igf2r (insulin-like growth factor 2 receptor): (TS25, RNA in situ) PMID:1319896
- Ptp4a1 (protein tyrosine phosphatase 4a1): (TS23, RNA in situ) PMID:21267068
- Tcf21 (transcription factor 21): (TS23, RNA in situ) PMID:21267068
- Cyb5b (cytochrome b5 type B): (TS23, RNA in situ) PMID:21267068
- Creb3l1 (cAMP responsive element binding protein 3-like 1): (TS23, RNA in situ) PMID:21267068
- Mbnl2 (muscleblind like splicing factor 2): (TS24, RNA in situ) PMID:12915312
- Scara5 (scavenger receptor class A, member 5): (TS28, immunohistochemistry) PMID:23499552
- H2-T10 (histocompatibility 2, T region locus 10): (TS23, RNA in situ) PMID:21267068
- Tagln (transgelin): (TS23, RNA in situ) PMID:21267068
- Vldlr (very low density lipoprotein receptor): (TS23, RNA in situ) PMID:21267068
- Gata5 (GATA binding protein 5): (TS26, RNA in situ) PMID:9119112; (TS24, RNA in situ) PMID:9119112
- Pdlim7 (PDZ and LIM domain 7): (TS26, knock-in reporter) PMID:24278323
- Traf5 (TNF receptor-associated factor 5): (TS23, RNA in situ) PMID:21267068
- Rbpms2 (RNA binding protein with multiple splicing 2): (TS23, RNA in situ) PMID:21267068
- Serpinb1a (serine (or cysteine) peptidase inhibitor, clade B, member 1a): (TS23, RNA in situ) PMID:21267068
- Plekhg3 (pleckstrin homology and RhoGEF domain containing G3): (TS23, RNA in situ) PMID:21267068
- Bub1b (BUB1B, mitotic checkpoint serine/threonine kinase): (TS23, RNA in situ) PMID:21267068
- Ehbp1l1 (EH domain binding protein 1-like 1): (TS23, RNA in situ) PMID:21267068
- Get1 (guided entry of tail-anchored proteins factor 1): (TS23, RNA in situ) PMID:21267068
- Sorcs1 (sortilin-related VPS10 domain containing receptor 1): (TS23, RNA in situ) PMID:21267068
- Cygb (cytoglobin): (TS23, RNA in situ) PMID:21267068
- Jag2 (jagged 2): (TS23, RNA in situ) PMID:21267068
- Myh11 (myosin, heavy polypeptide 11, smooth muscle): (TS27, immunohistochemistry) PMID:26540309
- Dstn (destrin): (TS23, RNA in situ) PMID:21267068

Further genes annotated to more specific terms (1):
Baalc
